ATG4A (Homo sapiens): relations recorded in curated interaction databases

ATG4A interacts with ATG101 (BioGRID) [PMID 24100292]; BCAS4 (IntAct/BioGRID) [PMID 26186194, 28514442, 33961781]; BOD1 (IntAct/BioGRID) [PMID 28514442]; BOD1L2 (BioGRID) [PMID 33961781]; BTN1A1 (BioGRID) [PMID 33961781]; C1orf220 (IntAct/BioGRID) [PMID 26186194, 28514442, 33961781]; CARM1 (BioGRID) [PMID 33961781]; CDKL3 (IntAct/BioGRID) [PMID 25416956]; FNTA (BioGRID) [PMID 35831314]; GABARAP (BioGRID) [PMID 28287329, 33961781]; GABARAPL1 (IntAct/BioGRID) [PMID 25416956, 32296183]; GABARAPL2 (BioGRID/HPRD) [PMID 12473658]; HSPB6 (IntAct/BioGRID) [PMID 28514442, 33961781]; LCN15 (IntAct/BioGRID) [PMID 26186194, 28514442, 33961781]; MAP1LC3A (IntAct) [PMID 20562859]; MAP1LC3B (IntAct/BioGRID) [PMID 20010802, 28287329, 31006538]; MTPAP (BioGRID) [PMID 33961781]; NUF2 (IntAct/BioGRID) [PMID 26496610]; NUP43 (BioGRID) [PMID 26912792]; PACS1 (BioGRID) [PMID 33961781]; PDK1 (IntAct/BioGRID) [PMID 26496610]; RAB13 (BioGRID) [PMID 33961781]; RB1CC1 (BioGRID) [PMID 33961781]; SERPINB1 (BioGRID) [PMID 33961781]; SNX6 (BioGRID) [PMID 33961781].
ATG4A interacts with SYN1 (IntAct/BioGRID) [PMID 26496610]; THOC1 (IntAct/BioGRID) [PMID 26496610]; TSR3 (BioGRID) [PMID 33961781]; UBB (BioGRID) [PMID 33961781]; UFSP2 (BioGRID) [PMID 33961781]; USP43 (IntAct/BioGRID) [PMID 26496610]; WDR37 (BioGRID) [PMID 33961781].